Compounds and their targets, Probes & Drugs
Organism: Homo sapiens

CB-5339: VCP (biochemical pActivity 7.36)
UPCDC-30245: VCP (biochemical pActivity 7.57)
UPCDC30766: VCP (biochemical pActivity 7.92; cellular pActivity 6.64)
WAY-298442: VCP (cellular pActivity 5.89)
KUS-121 free acid: VCP (cellular pActivity 6.48)
(E)-Piperonylprop-2-enoic acid: VCP (covalent)
PD169683: VCP (covalent; biochemical pActivity 5.0; cellular pActivity 5.44)
PD169680: VCP (covalent; biochemical pActivity 5.35; cellular pActivity 4.51)
Eeyarestatin I: VCP (covalent; biochemical pActivity 5.3; cellular pActivity 5.43)
PD169672: VCP (covalent; biochemical pActivity 5.44; cellular pActivity 5.24)
PD169673: VCP (covalent; biochemical pActivity 5.47; cellular pActivity 5.37)
PD169670: VCP (covalent; biochemical pActivity 5.51; cellular pActivity 5.72)
PD169681: VCP (covalent; biochemical pActivity 5.52; cellular pActivity 5.7)
PD169684: VCP (covalent; biochemical pActivity 5.55; cellular pActivity 5.68)
PD169676: VCP (covalent; biochemical pActivity 5.62; cellular pActivity 5.57)
PD169677: VCP (covalent; biochemical pActivity 5.77; cellular pActivity 5.75)
PD169682: VCP (covalent; biochemical pActivity 5.89; cellular pActivity 5.6)
PD169675: VCP (covalent; biochemical pActivity 5.92; cellular pActivity 5.77); FBP1 (biochemical pActivity 5.77)
PD169679: VCP (covalent; biochemical pActivity 5.96; cellular pActivity 5.27)
PD169685: VCP (covalent; biochemical pActivity 6.05; cellular pActivity 5.21)
PD169636: VCP (covalent; biochemical pActivity 6.16; cellular pActivity 5.54)
PD169678: VCP (covalent; biochemical pActivity 6.22; cellular pActivity 5.8); PSMC4 (biochemical pActivity 4.12)
PD169668: VCP (covalent; biochemical pActivity 6.7; cellular pActivity 5.47)
PD169663: VCP (covalent; biochemical pActivity 7.37)
PD169667: VCP (covalent; biochemical pActivity 7.4)
PD169665: VCP (covalent; biochemical pActivity 7.42)
PD169660: VCP (covalent; biochemical pActivity 7.48)
PD169664: VCP (covalent; biochemical pActivity 7.48)
PD169666: VCP (covalent; biochemical pActivity 7.49)
PD169661: VCP (covalent; biochemical pActivity 7.5)
PD169662: VCP (covalent; biochemical pActivity 7.57)
NMS-873: VCP (inhibitor; biochemical pActivity 7.7; cellular pActivity 6.0)
ERASTIN: VDAC2 (biochemical pActivity 7.0); SLC7A11 (cellular pActivity 6.78)
FALECALCITRIOL: VDR (agonist)
ATOCALCITOL: VDR (agonist)
seocalcitol: VDR (agonist, inhibitor; biochemical pActivity 9.6; cellular pActivity 6.96; drug target)
DP001: VDR (agonist; biochemical pActivity 10.0; drug target)
LEXACALCITOL: VDR (agonist; biochemical pActivity 10.1)
LG190178: VDR (agonist; biochemical pActivity 6.82; cellular pActivity 8.11); AR (cellular pActivity 7.72)
calcitriol-26,23-lactone: VDR (agonist; biochemical pActivity 7.5)
